Organism: Danio rerio
Source: Alliance of Genome Resources disease annotations
Evidence codes: IEA electronic annotation

Associated genes (3):
- alp3 (alkaline phosphatase 3): implicated via orthology, IEA based on PHO8 (Sce)
- alpi.1 (alkaline phosphatase, intestinal, tandem duplicate 1): implicated via orthology, IEA based on PHO8 (Sce)
- alpi.2 (alkaline phosphatase, intestinal, tandem duplicate 2): implicated via orthology, IEA based on PHO8 (Sce)

Disease: gonadoblastoma
A cell type benign neoplasm that is composed_of a mixture of gonadal elements, such as large primordial germ cells, immature Sertoli cells or granulosa cells of the sex cord, and gonadal stromal cells (which comprises the granulosa, theca, and fibrocyte cells).
Identifier: DOID:3301
Synonyms: gonadoblastomas
Parent terms: is a cell type benign neoplasm; is a endocrine organ benign neoplasm; is a blastoma; is a 46,XY complete gonadal dysgenesis; is a Germ Cell and Embryonal Neoplasms; is a Gonadal Tissue Neoplasms
